cellular amino acid biosynthetic process
Homo sapiens, Harmonizome dataset GO Biological Process Annotations 2015

The chemical reactions and pathways resulting in the formation of amino acids, organic acids containing one or more amino substituents. (Gene Ontology, GO_0008652)

Link: http://amigo.geneontology.org/amigo/term/GO:0008652
Set type: biological process

Genes (80):
- MTHFR (methylenetetrahydrofolate reductase)
- GLS2 (glutaminase 2)
- EIF2B1 (eukaryotic translation initiation factor 2B subunit alpha)
- NAGS (N-acetylglutamate synthase)
- OTC (ornithine transcarbamylase)
- AHCY (adenosylhomocysteinase)
- MTHFD1L (methylenetetrahydrofolate dehydrogenase (NADP+ dependent) 1 like)
- THNSL1 (threonine synthase like 1)
- SLC1A3 (solute carrier family 1 member 3)
- PADI3 (peptidyl arginine deiminase 3)
- MTHFD2L (methylenetetrahydrofolate dehydrogenase (NADP+ dependent) 2 like)
- GLUD2 (glutamate dehydrogenase 2)
- CARNS1 (carnosine synthase 1)
- DHFR (dihydrofolate reductase)
- FPGS (folylpolyglutamate synthase)
- NOXRED1 (NADP dependent oxidoreductase domain containing 1)
- APIP (APAF1 interacting protein)
- CPS1 (carbamoyl-phosphate synthase 1)
- MTHFD2 (methylenetetrahydrofolate dehydrogenase (NADP+ dependent) 2, methenyltetrahydrofolate cyclohydrolase)
- THNSL2 (threonine synthase like 2)
- SHMT2 (serine hydroxymethyltransferase 2)
- ENOPH1 (enolase-phosphatase 1)
- GPT (glutamic--pyruvic transaminase)
- PYCR1 (pyrroline-5-carboxylate reductase 1)
- PAH (phenylalanine hydroxylase)
- CDO1 (cysteine dioxygenase type 1)
- GAD1 (glutamate decarboxylase 1)
- MTR (5-methyltetrahydrofolate-homocysteine methyltransferase)
- PADI6 (peptidyl arginine deiminase 6)
- ALDH18A1 (aldehyde dehydrogenase 18 family member A1)
- PADI1 (peptidyl arginine deiminase 1)
- ASS1 (argininosuccinate synthase 1)
- MTAP (methylthioadenosine phosphorylase)
- GOT2 (glutamic-oxaloacetic transaminase 2)
- SEPHS2 (selenophosphate synthetase 2)
- DHFR2 (dihydrofolate reductase 2)
- MTRR (5-methyltetrahydrofolate-homocysteine methyltransferase reductase)
- PLOD1 (procollagen-lysine,2-oxoglutarate 5-dioxygenase 1)
- GLS (glutaminase)
- EIF2B2 (eukaryotic translation initiation factor 2B subunit beta)
- ASNS (asparagine synthetase (glutamine-hydrolyzing))
- SRR (serine racemase)
- PHGDH (phosphoglycerate dehydrogenase)
- GLUD1 (glutamate dehydrogenase 1)
- PSAT1 (phosphoserine aminotransferase 1)
- GPT2 (glutamic--pyruvic transaminase 2)
- BHMT (betaine--homocysteine S-methyltransferase)
- BCAT2 (branched chain amino acid transaminase 2)
- GCH1 (GTP cyclohydrolase 1)
- ASNSD1 (asparagine synthetase domain containing 1)
- LGSN (lengsin, lens protein with glutamine synthetase domain)
- GATM (glycine amidinotransferase)
- PYCR3 (pyrroline-5-carboxylate reductase 3)
- SHMT1 (serine hydroxymethyltransferase 1)
- PSPH (phosphoserine phosphatase)
- GAMT (guanidinoacetate N-methyltransferase)
- AGXT (alanine--glyoxylate aminotransferase)
- MTHFD1 (methylenetetrahydrofolate dehydrogenase, cyclohydrolase and formyltetrahydrofolate synthetase 1)
- KYAT1 (kynurenine aminotransferase 1)
- MRI1 (methylthioribose-1-phosphate isomerase 1)
- UPB1 (beta-ureidopropionase 1)
- GOT1 (glutamic-oxaloacetic transaminase 1)
- ATIC (5-aminoimidazole-4-carboxamide ribonucleotide formyltransferase/IMP cyclohydrolase)
- BCAT1 (branched chain amino acid transaminase 1)
- CAD (carbamoyl-phosphate synthetase 2, aspartate transcarbamylase, and dihydroorotase)
- ADI1 (acireductone dioxygenase 1)
- PYCR2 (pyrroline-5-carboxylate reductase 2)
- PADI2 (peptidyl arginine deiminase 2)
- OAT (ornithine aminotransferase)
- BHMT2 (betaine--homocysteine S-methyltransferase 2)
- CTH (cystathionine gamma-lyase)
- GGT1 (gamma-glutamyltransferase 1)
- GLUL (glutamate-ammonia ligase)
- PADI4 (peptidyl arginine deiminase 4)
- EIF2B4 (eukaryotic translation initiation factor 2B subunit delta)
- ALDH4A1 (aldehyde dehydrogenase 4 family member A1)
- DPYD (dihydropyrimidine dehydrogenase)
- GART (phosphoribosylglycinamide formyltransferase, phosphoribosylglycinamide synthetase, phosphoribosylaminoimidazole synthetase)
- ASL (argininosuccinate lyase)
- AGXT2 (alanine--glyoxylate aminotransferase 2)
